CLNS1A
Homo sapiens, miEAA, NPInter precursor

microRNAs (3):
- hsa-mir-6807
- hsa-mir-181d
- hsa-mir-181c
